Organism: Homo sapiens
Source: ChEA3, ARCHS4 co-expression library
Content: the 300 genes whose expression follows the factor's most closely across public RNA-seq samples

Co-expressed genes (300):
PPP1CB, CSNK1A1, CAPZA1, FNIP1, EIF2S3, SRSF6, AEBP2, TOR1AIP2, TLK1, BAG4, TMEM33, SAR1A, TBL1XR1, DNAJC3, MIER1, HNRNPH1, SEC22B, PAN3, TRA2A, PPP6R3, LSM12, LCLAT1, TSPYL1, RAP2C, CACUL1,
PRELID3B, ETNK1, PTEN, ARF6, CHP1, SKIL, NUDT19, ARID2, ANKRD40, BCL10, RAB21, ANP32E, TMTC3, LIN7C, CNOT9, ADNP, TOB1, MAPK1IP1L, BROX, PAFAH1B2, EIF4E, NAA15, PDS5B, ANKRD10, THUMPD1,
CFL1, TMEM209, DCUN1D1, REEP3, PHACTR2, INO80D, MDM4, THAP5, MGA, SRSF3, THRAP3, TIAL1, LARP4B, EAF1, SET, UBE4A, DNAJC16, LCOR, NUP155, SYNJ2BP, SLC30A7, UBA6, RRP15, PGGT1B, RAP2B,
PDCD4, CPNE8, TMEM263, ZC3HAV1, SAR1B, RO60, MMS22L, CASP2, RALY, FAM117B, ZC3H4, TULP4, GNB2, CTTN, SLC39A9, IAH1, ATP6V0C, RAB11B, FAM234B, NT5DC3, DNAJA2, SDF4, PER2, TASOR, EXOSC6,
GNB1, FAM76A, TMEM41B, EYA3, CARMIL1, GDI1, RAB5C, NELFB, TMED4, PCMTD2, KMT2C, ING3, TGFBR1, ZDHHC2, SBNO1, ARID1B, BSG, ADAM10, GOLIM4, RC3H1, TXLNA, MIMS1, OCLN, TMEM259, PARD6B,
CDC42BPA, SLX4IP, NUCB1, PHC3, UBR2, UBE2W, RBM7, PRKCSH, PPDPF, YKT6, RIN2, RAB1B, TRIM59, ARF3, BNIP2, PCMTD1, RNF187, ZNF518B, BAG6, R3HDM2, BTBD2, SRPRB, CNEP1R1, MORF4L1, SRGAP2C,
SF3A2, MTCH1, ATOSA, SMAD2, STRN3, TRAF7, EIF1AD, RPL18, TNRC6B, BARD1, RNF217, DCUN1D4, GRINA, PPP2R5C, DCP2, CORO1B, EIF2S1, BIRC6, TIGD1, OTUD3, CALM3, LHFPL5, AP1S1, CSTF1, N4BP2L2,
CTDNEP1, ZNF451, EIF4H, PTPA, ATP6AP1, MINK1, INTS6, ERO1A, RPS9, RAD52, VCPIP1, MTPAP, ATL3, IRF2BP2, DDX3X, XRRA1, RBM42, EMD, ATN1, VSIG10, U2AF2, PRPF39, NACC1, ERBIN, RIF1,
MLLT1, POGLUT1, ATP11C, CLPTM1, PSMD12, CAPN1, MOB1A, RANBP17, MGAT4B, DGCR2, PDAP1, MARCKSL1, TMED9, SENP5, STRN4, ARF5, PRXL2B, GIPC1, ENAH, SUGT1, GPBP1, ARID5B, SYNC, BCLAF1, MLF2,
UBE2B, TRPM7, EDEM1, RPS15, KLHDC3, ZNF286A, MAK16, WBP2, PCBP1, ZMIZ2, PIP5K1C, BMS1P16, MRPL42, SERINC5, MIDEAS, GAN, PPP1R15B, RAB35, RGPD5, SLC35F2, KANSL1L, ARHGDIA, PPP1R12C, PPP1R12A, SREBF2,
TLE5, RAC1, ALG10B, AP2M1, PRXL2C, CHTF8, TTC39C, ZBTB37, KPNA6, VARS1, ZNF121, LMF2, LYSMD1, PDE4D, BLOC1S3, WTAP, ERGIC2, KLF16, G3BP1, BRWD1, SSR1, FOXN2, STON2, MAP3K2, DNAJB14,
JMJD1C, GANAB, SRGAP2B, PRPF19, SGTA, MKLN1, SMG1, USP5, CLSTN1, GSK3A, CHMP1A, SZRD1, TMUB1, PUS7L, PALS2, WASHC4, SLC39A11, EDF1, SMU1, HDGF, ZBTB10, SCAF1, RNF167, UGCG, TENT5A

Transcription factor: ZFX (zinc finger protein X-linked)
